# congenital muscular dystrophy-dystroglycanopathy type A3

Organism: Homo sapiens
Source: Rat Genome Database disease ontology annotations
Evidence codes: IAGP association of genotype and phenotype

A congenital muscular dystrophy-dystroglycanopathy type A that has material basis in homozygous or compound heterozygous mutation in POMGNT1 on 1p34.1.

Genes annotated directly (2):
- POMGNT1 (protein O-linked mannose N-acetylglucosaminyltransferase 1 (beta 1,2-)): IAGP from ClinVar; IAGP from OMIM; IAGP from ClinVar PMID:16199547; 1 more
- TSPAN1 (tetraspanin 1): IAGP from ClinVar PMID:15236414; IAGP from ClinVar PMID:25741868

Identifier: DOID:0111236
Synonyms: congenital muscular dystrophy-dystroglycanopathy with brain and eye anomalies type A3; MDDGA3; muscular dystrophy-dystroglycanopathy (congenital with brain and eye anomalies), type A, 3; Walker-Warburg syndrome or muscle-eye-brain disease, POMGNT1-related
Parent terms: is a congenital muscular dystrophy-dystroglycanopathy type A
